# histone arginine deiminase activity (GO:0140794)

Organism: Mus musculus
Source: miEAA, GO Annotations indirect mature

microRNAs (30):
mmu-miR-3473a mmu-miR-666-3p mmu-miR-15a-5p mmu-miR-466l-3p mmu-miR-669f-3p mmu-miR-3473b mmu-miR-24-3p mmu-miR-7b-5p mmu-miR-3092-3p mmu-miR-9-5p mmu-miR-140-5p mmu-miR-741-3p mmu-miR-876-3p mmu-miR-467g mmu-miR-5114 mmu-miR-340-5p mmu-miR-1264-3p mmu-miR-466e-3p mmu-miR-466a-3p mmu-miR-324-3p mmu-miR-297b-3p mmu-miR-1188-5p mmu-miR-185-5p mmu-miR-669m-3p mmu-miR-546
mmu-miR-466d-3p mmu-miR-1964-5p mmu-miR-466n-3p mmu-miR-3106-5p mmu-miR-882
